ATF6B (activating transcription factor 6 beta)
Homo sapiens, ChEA3 tissue library, urinary

Content: genes co-expressed with the factor in samples of this tissue

Co-expressed genes (300):
DDR1, DVL3, SKIC2, SLC75A1, TMEM259, STARD3, YIPF3, TRAF4, SHKBP1, PLXNB2, PRSS3P2, SYVN1, ADCK5, ABCA7, PLEKHF1, STXBP2, CPNE1, VCX3B, OR4Q1P, PCNX3, LASP1, TSPAN14, HDAC10, TEAD3, RAB40C,
ARRDC1, TTYH3, RP11-294C11.8, HSD17B1P1, PRKCSH, LSR, TGFB1, PIP5K1C, MAP3K11, OSBPL7, MOGS, MBOAT7, TMEM94, ZMIZ2, ERGIC3, CCDC97, CORO1B, PPDPF, ABHD16B, INPPL1, RELA, AGRN, IDUA, PIGT, KIFC2,
AC171558.1, RP11-294C11.3, BCL9L, UCKL1, ARHGAP39, RP11-294C11.9, OR11J5P, NPEPL1, TLE5, LRRC24, ULK1, FZR1, ANXA11, GTPBP2, MED25, RALY, WASH7P, RP11-928F19.3, SPSB3, TRAPPC14, AC171558.3, FAM234A, MLLT1, CC2D1A, CPSF1,
SLC38A10, BTBD2, AGPAT1, BBLN, LRP5, EML3, RP11-294C11.1, GPR137, OR11K1P, MOSPD3, TYK2, PPP4R3C, SEPTIN9, MBD6, GLI4, ATP13A1, GUSBP12, FNDC11, BAG6, CTD-3199J23.6, VCX, UNC93B1, LMF2, ZNF865, NPDC1,
CTB-60B18.22, DGCR2, TNK2, TMEM63B, TMEM175, CNKSR1, FLII, FBXL6, NHSL3, RP4-669L17.8, RAB11B, LEMD2, HNRNPUL2, FIZ1, CAPN1, ZDHHC8, SH3GL1, CNOT12, RAI1, PNPLA2, SIN3B, NECTIN2, WFS1, CLSTN1, XXBAC-BPG248L24.10,
USP20, HSF1, FOXO6, SLC35B2, SCRIB, SPPL2B, GAK, MEX3D, KRT7, MIGA2, SHARPIN, CEP170B, RP11-163O19.8, GRN, GANAB, SH3GLB2, CSNK1G2, MAEA, DDA1, GNB2, TMEM214, VPS37C, RNF31, SPINT2, RARRES2P8,
TBC1D3L, CDC42EP4, PCED1A, LRCH4, FOXP4, JUP, RXRB, CLASRP, ZFYVE19, PHF2, HNRNPUL1, PXN, INF2, HMG20B, HGS, PRICKLE4, ARHGAP23, RP11-5A19.5, LAMP1, ARFGAP1, MISP, REXO1, UBALD2, TEKT5, CALR,
ATG2A, LAMA5, PPP6R1, GIPC1, SERINC2, TAF1C, MAPK8IP3, GRK2, DXO, ZFPL1, BICRA, PVRIG2P, TM9SF4, OGFR, MAN2B1, PEDS1-UBE2V1, BRPF3, PRSS2, HDAC7, CGB7, RP11-294C11.10, SREBF2, RUSF1, XAB2, SBNO2,
ABHD12, SLC41A3, THEM6, ATN1, CYTH2, COQ8B, DGKQ, RHOT2, RP11-1166P10.1, GPR107, CXXC1, TADA3, TMEM184B, ZNF479, MMP15, ZNF319, DGAT1, MAFK, RNPEPL1, PRKD2, LOC440461, TRAF7, AKT1S1, MIDN, ZFTRAF1,
MTCO3P10, SREBF1, SRMS, TNFRSF1A, LSM14B, PLXNA1, RP13-608F4.5, CANT1, R3HDM4, SRC, LY6E, TLE2, INTS1, CIZ1, CUL7, ZC3H3, ZNF733P, MTSS2, ZBTB7A, EHMT2, KRT19, SACK1H, YIPF2, LPCAT4, SAMD10,
CACNB3, NCOR2, RP11-757F18.3, CLPTM1, VGLL1, TMEM190, IRF3, RHPN1, ZNF784, INTS15, OGFOD3, ACTN4, PTPN23, PPARD, COMT, SLC44A2, PITPNM1, PTGES, MED16, DNAJC5, GMIP, PCSK4, ARHGEF18, KCNN4, CTC-435M10.3,
IGKV2OR2-10, CHMP4B, MROH6, ZDHHC5, LPAR2, CRTC1, RCE1, RGL2, DMAC2, GNA11, SPINT1, SLC29A3, SLC2A6, CCDC61, KRT80, HEXIM1, APMAP, RHBDF1, PLXNA3, FPGS, RING1, ZFPM1, SART1, TUFT1, ZNF837
